Organism: Rattus norvegicus
Source: Gene Ontology annotations
Aspect: biological process
Evidence codes: ISO sequence orthology

Genes annotated directly (2):
- Sox9 (SRY-box transcription factor 9): acts upstream of or within, ISO
- Scx (scleraxis bHLH transcription factor): involved in, ISO

Further genes annotated to more specific terms (14):
Hey1, Cdh11, Tbx20, Hey2, Olfm1, Efna1, Zfpm2, Zfpm1, Gata4, Dchs1, Gja5, Smad4, Rhoa, Notch1

GO term: heart valve formation
The developmental process pertaining to the initial formation of a heart valve from unspecified parts. This process begins with the specific processes that contribute to the appearance of the discrete structure and ends when the structural rudiment is recognizable.
Identifier: GO:0003188
Parent terms: is a anatomical structure formation involved in morphogenesis; part of heart valve morphogenesis
Child terms with annotated genes: aortic valve formation (2); atrioventricular valve formation (9); pulmonary valve formation (2); endocardial cushion to mesenchymal transition involved in heart valve formation (3)
